Set: Tonsil-L2-GC-commited Metabolic Activation
Species: Homo sapiens
Database: Enrichr library Azimuth 2023
Set type: marker genes of a cell type
Resource: https://azimuth.hubmapconsortium.org/

Genes (9):
- CCT3 (chaperonin containing TCP1 subunit 3)
- EBNA1BP2 (EBNA1 binding protein 2)
- GPATCH4 (G-patch domain containing 4 (gene/pseudogene))
- MRTO4 (MRT4 homolog, ribosome maturation factor)
- PRDX1 (peroxiredoxin 1)
- SERBP1 (SERPINE1 mRNA binding protein 1)
- SRM (spermidine synthase)
- STUM (stum, mechanosensory transduction mediator homolog)
- YBX1 (Y-box binding protein 1)
